Organism: Homo sapiens
Source: GenCC gene-disease validity submissions

Genes (1):
- ESCO2 (establishment of sister chromatid cohesion N-acetyltransferase 2): supportive (autosomal dominant, Orphanet) PMID:32977150

Disease: Juberg-Hayward syndrome
Identifier: MONDO:0008992
